Disease: nephroma
Species: Mus musculus
Database: Alliance of Genome Resources disease annotations
Description: A kidney benign neoplasm that is located in the kidney cortex.
Identifier: DOID:0080615
Synonyms: benign nephroma
Parent terms: is a kidney cortex disease; is a kidney benign neoplasm
Evidence codes: IEA electronic annotation

Associated genes (1):
- Dicer1 (dicer 1, ribonuclease type III): implicated via orthology, IEA based on DICER1 (Hsa)
